# hepatitis c, chronic

Organism: Homo sapiens
Source: Harmonizome dataset GAD Gene-Disease Associations
Set type: disease
Association: gene-disease associations curated from genetic association studies
Measurement: genetic association by data aggregation from genome-wide association and other genetic association studies

Genes (70):
- MX1 (MX dynamin like GTPase 1)
- KIR3DL2 (killer cell immunoglobulin like receptor, three Ig domains and long cytoplasmic tail 2)
- EFCAB14 (EF-hand calcium binding domain 14)
- KIR2DL5A (killer cell immunoglobulin like receptor, two Ig domains and long cytoplasmic tail 5A)
- CCR2 (C-C motif chemokine receptor 2)
- HLA-A (major histocompatibility complex, class I, A)
- CCR3 (C-C motif chemokine receptor 3)
- GSTT1 (glutathione S-transferase theta 1)
- KIR3DL3 (killer cell immunoglobulin like receptor, three Ig domains and long cytoplasmic tail 3)
- KIR2DL3 (killer cell immunoglobulin like receptor, two Ig domains and long cytoplasmic tail 3)
- KIR2DS3 (killer cell immunoglobulin like receptor, two Ig domains and short cytoplasmic tail 3)
- HLA-B (major histocompatibility complex, class I, B)
- IL6 (interleukin 6)
- HLA-C (major histocompatibility complex, class I, C)
- TNF (tumor necrosis factor)
- IL12B (interleukin 12B)
- SPP1 (secreted phosphoprotein 1)
- TLR4 (toll like receptor 4)
- DNASE2B (deoxyribonuclease 2 beta)
- APOB (apolipoprotein B)
- CCL5 (C-C motif chemokine ligand 5)
- IFNG (interferon gamma)
- MAPKAPK3 (MAPK activated protein kinase 3)
- KIR3DS1 (killer cell immunoglobulin like receptor, three Ig domains and short cytoplasmic tail 1)
- APOE (apolipoprotein E)
- DNAAF9 (dynein axonemal assembly factor 9)
- HLA-DRB1 (major histocompatibility complex, class II, DR beta 1)
- KIR2DL2 (killer cell immunoglobulin like receptor, two Ig domains and long cytoplasmic tail 2)
- MTHFR (methylenetetrahydrofolate reductase)
- GSTM1 (glutathione S-transferase mu 1)
- IFNL2 (interferon lambda 2)
- KIR2DS4 (killer cell immunoglobulin like receptor, two Ig domains and short cytoplasmic tail 4 (gene/pseudogene))
- DDRGK1 (DDRGK domain containing 1)
- IRF1 (interferon regulatory factor 1)
- PON1 (paraoxonase 1)
- KIR3DL1 (killer cell immunoglobulin like receptor, three Ig domains and long cytoplasmic tail 1)
- DEPDC5 (DEP domain containing 5, GATOR1 subcomplex subunit)
- KIR2DS5 (killer cell immunoglobulin like receptor, two Ig domains and short cytoplasmic tail 5)
- HLA-DQB1 (major histocompatibility complex, class II, DQ beta 1)
- IL1B (interleukin 1 beta)
- LTA (lymphotoxin alpha)
- KIR2DS2 (killer cell immunoglobulin like receptor, two Ig domains and short cytoplasmic tail 2)
- TAP2 (transporter 2, ATP binding cassette subfamily B member)
- TGFB1 (transforming growth factor beta 1)
- MBL2 (mannose binding lectin 2)
- TLR2 (toll like receptor 2)
- TAP1 (transporter 1, ATP binding cassette subfamily B member)
- CCL2 (C-C motif chemokine ligand 2)
- HLA-DQA1 (major histocompatibility complex, class II, DQ alpha 1)
- IL10 (interleukin 10)
- KIR2DL1 (killer cell immunoglobulin like receptor, two Ig domains and long cytoplasmic tail 1)
- CCR5 (C-C motif chemokine receptor 5)
- HFE (homeostatic iron regulator)
- FCGR3A (Fc gamma receptor IIIa)
- IFNL3 (interferon lambda 3)
- TLR3 (toll like receptor 3)
- KIR2DP1 (killer cell immunoglobulin like receptor, two Ig domains pseudogene 1)
- OASL (2'-5'-oligoadenylate synthetase like)
- SLC22A3 (solute carrier family 22 member 3)
- KIR2DL4 (killer cell immunoglobulin like receptor, two Ig domains and long cytoplasmic tail 4)
- CCL8 (C-C motif chemokine ligand 8)
- IL4 (interleukin 4)
- TLR7 (toll like receptor 7)
- CR1 (complement C3b/C4b receptor 1 (Knops blood group))
- SOCS3 (suppressor of cytokine signaling 3)
- IFNAR1 (interferon alpha and beta receptor subunit 1)
- KIR2DS1 (killer cell immunoglobulin like receptor, two Ig domains and short cytoplasmic tail 1)
- CWH43 (cell wall biogenesis 43 C-terminal homolog)
- FCGR3B (Fc gamma receptor IIIb)
- KIR3DP1 (killer cell immunoglobulin like receptor, three Ig domains pseudogene 1)
